Transcription factor: NFATC1 (nuclear factor of activated T cells 1)
Species: Homo sapiens
Database: ChEA3 tissue library, pancreas
Content: genes co-expressed with the factor in samples of this tissue

Co-expressed genes (300):
GPIHBP1, MCTP1, PIK3CD, RBM38, PPP1R9B, FNBP1, LHX6, RASSF3, RFLNB, RGS19, EOMES, DOK3, RASA3, ARRB2, CSK, GIPC3, EPB41L2, STK4, CCM2L, GAB3, RBL1, PLEKHO2, SWAP70, CBL, BCL2A1,
DGKD, FAM78A, NDE1, HSPA12B, PVRIG, GRK6, WAS, STK10, PHOSPHO1, KCNAB2, MYBL1, KNL1, ITGAM, S1PR5, UBAP2, RP11-686D22.7, GATA2, ARHGAP9, ICAM3, KLHL14, ZCCHC7, VCL, ZNF367, P2RX5, TBC1D31,
AKNA, E2F2, NR5A1, SLF1, LSP1, ARHGEF6, MYO1F, SP140, SEPTIN6, MYO1G, SMC6, IL16, MSRB3, SLFN12, STK17B, DEF6, HK1, BMP6, CFAP58, LYL1, KLF2, ITPKB, SPI1, APOL3, FGR,
SPECC1, NFYC, KIF15, CRLF3, HBQ1, IL2RB, CTB-133G6.1, STAT5A, PLEKHF1, RCSD1, MATK, RHOH, GMIP, CAPN11, RASSF2, NINJ2, NEIL3, PLEKHA8P1, SLC25A43, RIN3, MEF2C, CYTH4, MOB3A, PSTPIP1, ABI3,
FGD3, NAP1L4, SASH3, PIK3R5, RNF216, ZNF296, RHOG, PTPRC, STIL, TAF4B, NCKAP1L, SH2B2, CRYBG1, NFIX, MAP4K2, C17orf67, GRK5, SUSD3, NCF4, DOCK2, HCK, ERBIN, C19orf38, P2RY8, LRFN1,
NHERF2, HOXB7, CCZ1B, CGAS, PTPN6, SOWAHD, IKBKGP1, TBXA2R, EVI2B, COTL1, SNX20, GAS2L1, POLR3G, SLA, SH2D3C, PTPRCAP, TRERF1, DNMT1, NIN, NCF1, DNA2, APBB1IP, STAP1, GVINP1, APOBEC3D,
TRBC1, AC009950.1, TAGAP, RBP7, NCF1B, JAML, LCP2, FYB1, CCL14, PLEK, RFTN1, MYO9B, TYROBP, ANP32B, IMPDH1, CD5L, NKG7, PDE4A, BANP, NAP1L1, IRF8, STX11, AC013264.1, CALHM6, PPP1R18,
FOXP3, ADGRE1, TLR6, HLA-DPB1, SKA3, CORO1A, CYP4F22, IRAK3, TIPE2, PIP4K2A, KLRB1, MEOX2, ARHGAP25, TMEM156, CLEC2B, PDE6G, ELF4, GIMAP1, TMEM71, AIF1, UTP14A, RP11-55J15.2, BCL11B, PRKCB, IKZF1,
BTK, CD37, QKI, PPP1R16B, MOB1A, MICB, ANXA2R, GNL3L, WDFY4, CNTRL, WIPF1, PTPN22, RASGRP2, IKBKG, SLAMF1, CD2, GZMM, LYN, GPSM3, TRGC2, GIMAP5, CD48, CD3E, OSBPL1A, TLN1,
FLI1, NHSL2, CCDC69, STARD8, PAQR9, IRAG2, PPM1M, GIMAP6, TRAC, LILRA1, MNDA, SKAP1, PIK3CG, FCGR3A, DOCK8, SPIC, PAK2, XXBAC-BPG541D20.6, GIMAP7, TRAF3IP3, BANK1, ZNF236, UBASH3A, JAK3, CASP1,
SEPTIN9, TASL, GAPT, SIAH2, CX3CR1, IGHV4-34, TFEC, MAP3K10, BIN2, SCLT1, TBX21, IKZF3, AL078584.1, CYTIP, INPP5D, GZMB, CD53, SMIM10, HCLS1, SLAMF6, MCOLN2, GIMAP4, CD247, DOK2, RNF168,
SIGLEC9, ZBTB35, PRAM1, SUPT5H, CST7, PPP1R14A, CDK19, AOAH, FMNL1, NADK, CEP128, ANO2, BCORL1, HVCN1, ZEB2, RNY4P13, MEFV, LY86, SOX17, GPATCH1, PALMD, KCNQ5, ATP8B3, LRRC25, MAP3K3
